PFOCR Pathways 2023
Organism: Homo sapiens
Source: Enrichr
Each entry lists genes read from a pathway figure of a published paper.

GRHPR, DAO, PC, PCX, AGXT2, ABAT (PMC5452357 F4)
LATS2, LATS1, MAVS, TBK1, TAFAZZIN, IRF3, CGAS (PMC7163250 F9)
ATF2, ZEB1, SRC, CXCR2, SYK, CXCR1, PTEN (PMC5453110 F1)
JUN, PSMD4, PTPN11, EHMT2, EFCAB6, ETS1, MCHR2, MORC1 (PMC5453167 F2)
MYD88, IL1R1, NLRP3, NOD1, TLR5, TLR4 (PMC5453186 F3)
EGF, PAK1, STAT3, RAC1, TGFA, EGFR, NDRG1 (PMC5546018 F1)
DUSP6, JUN, DUSP1, FOS, GAB1, ETV1, ETV4, ETV5 (PMC5454045 F2)
EGF, STAT1, STAT3, STAT4, TGFA, MTOR (PMC5454963 F1)
IRS1, IRS2, IGF1, IGF2, IGF1R (PMC5455318 F2)
MYD88, IRF1, MAVS, STAT1, STAT2, IRF3, TYK2, JAK1 (PMC5456285 F5)
HDAC5, HDAC4, CDK7, AKT2, HDAC9, POLI (PMC4168754 F1)
RHEB, PTEN, TSC2, TSC1, RICTOR, PDK1, MTOR (PMC5457688 F4)
TLE5, CREBBP, NOTCH1, CTNNB1, SLC2A2, PDX1, PCBD2, PCBD1 (PMC4098619 F1)
JUN, MYC, TCF4, DKK1, CD44, MDM2 (PMC3759480 F3)
AXL, STAT2, TYRO3, MTOR, TLR3 (PMC5458753 F1)
SYS1, VPS41, ARF1, VPS51, ARL1 (PMC545911 F1)
NLRP3, CD36, TLR6, SIRT1, TLR4, LDLR (PMC5460122 F6)
AR, MARS1, CARS1, LARS1, TSC1, MVD, MTOR, AARS1 (PMC5460284 F4)
APP, MTRR, STAG3, DSCAM, SMC2, PMS2 (PMC5460571 F4)
PIGQ, LIPI, IVD, ACO2, ADSS2, CCR4, GPI (PMC5460890 F9)
MAG, MAL, PVR, CIT, LIAS, TYR (PMC5462947 F4)
MVK, HPN, HMGCR, MVD, SHE (PMC5462960 F7)
DUOX1, DUOX2, NOX4, NOX5, NOX1, NOX3 (PMC5463201 F2)
EGR1, PER2, GSK3B, PER1, CRY2, JUNB, ELK1 (PMC5465238 F1)
ABCA1, BTN3A1, APOA1, KLHL27, MTOR (PMC5465356 F8)
SMAD3, SMAD2, NOTCH1, SMAD4, RUNX3 (PMC5466396 F9)
LATS2, LATS1, KRT14, EGFR, EREG (PMC5466420 F10)
LEF1, SKI, SMAD4, DCT, MITF, SOX10, PAX3, TGFBR2 (PMC5466503 F4)
ELF2, RHEB, RPS6, IGF1, TSC2, TSC1 (PMC4967146 F1)
IRS1, PDPK1, PTEN, TSC1, RICTOR (PMC5468443 F1)
MMP7, STAT3, CDH1, MMP9, EGFR (PMC5469704 F1)
CYP27A1, CYP7B1, CYP7A1, CYP8B1, FGFR4 (PMC5470086 F1)
DBF4, CDC7, SIRT1, MCM2, MCM3 (PMC5471278 F5)
XRN1, TRAF6, DCP1A, EDC4, DCP2 (PMC7565591 F3)
TBK1, RIPK3, IRF3, MLKL, RIPK1, TLR4 (PMC5471631 F8)
NAMPT, STAT3, NHLH2, SIRT1, CLOCK, FOXO1 (PMC5472345 F1)
TGFB1, SMAD3, SMAD2, BAMBI, RORC, TGFBR2, FOXP3 (PMC6202106 F7)
OCLN, NPC1L1, CD81, EGFR, LDLR, CLDN1 (PMC7167284 F3)
TLR2, APC, STAT3, NOD2, TLR4 (PMC5474285 F5)
DUSP6, FGF8, FGFR1, ZIC5, ELAVL3 (PMC5053108 F7)
